Cole-Carpenter syndrome
Homo sapiens, Alliance of Genome Resources disease annotations

An osteogenesis imperfecta characterized by craniosynostosis, communicating hydrocephalus, ocular proptosis, marked postnatal growth failure, and distinctive facial appearance.

Identifier: DOID:0060438
Synonyms: bone fragility with craniosynostosis, ocular proptosis, hydrocephalus, and distinctive facial features
Parent terms: is a hydrocephalus; is a osteogenesis imperfecta; is a syndrome; is a craniosynostosis; is a Eye Abnormalities
Evidence codes: IAGP association of genotype and phenotype

Associated genes (2):
- SEC24D (SEC24 homolog D, COPII component): implicated, IAGP
- P4HB (prolyl 4-hydroxylase subunit beta): implicated, IAGP
